# neuronopathy, distal hereditary motor, autosomal recessive 7

Organism: Homo sapiens
Source: GenCC gene-disease validity submissions

Genes (1):
- VWA1 (von Willebrand factor A domain containing 1): strong (autosomal recessive, Labcorp Genetics (formerly Invitae)) PMID:33459760 PMID:33559681; strong (autosomal recessive, PanelApp Australia) PMID:33459760 PMID:33559681

Identifier: MONDO:0030977
